Curated Gene Ontology annotations of one organism
Evidence codes: ISS sequence or structural similarity

hyperosmotic salinity response (biological process, GO:0042538)
- D3Y3L8 (Growth hormone): involved in, ISS

response to L-arginine (biological process, GO:1903576)
- D3Y3L8: involved in, ISS

response to peptide hormone (biological process, GO:0043434)
- D3Y3L8: involved in, ISS

response to starvation (biological process, GO:0042594)
- D3Y3L8: involved in, ISS

extracellular region (cellular component, GO:0005576)
- D3Y3L8: located in, ISS

Organism: Tachysurus vachellii
